# mir451

Organism: Homo sapiens
Source: Harmonizome dataset GeneRIF Biological Term Annotations
Set type: biological term
Association: gene-biological term associations from literature-supported statements describing functions of genes
Measurement: association by literature curation

Genes (19):
- ABCB1 (ATP binding cassette subfamily B member 1)
- ADAM10 (ADAM metallopeptidase domain 10)
- AGO2 (argonaute RISC catalytic component 2)
- CAB39 (calcium binding protein 39)
- IL6R (interleukin 6 receptor)
- MIF (macrophage migration inhibitory factor)
- MIR144 (microRNA 144)
- MIR145 (microRNA 145)
- MIR195 (microRNA 195)
- MIR22 (microRNA 22)
- MIR27A (microRNA 27a)
- MIR2861 (microRNA 2861)
- MIR375 (microRNA 375)
- MIR378A (microRNA 378a)
- MIR451A (microRNA 451a)
- NOTCH1 (notch receptor 1)
- PRKAA1 (protein kinase AMP-activated catalytic subunit alpha 1)
- RAB14 (RAB14, member RAS oncogene family)
- STK11 (serine/threonine kinase 11)
